Pseudideonella sakaiensis: curated Gene Ontology annotations
Source: UniProt-GOA
Evidence codes: EXP inferred from experiment; IDA direct assay; ISS sequence or structural similarity

acetylesterase activity (molecular function, GO:0008126)
- ISF6_4831 (Poly(ethylene terephthalate) hydrolase): enables, EXP PMID:30502092; enables, EXP PMID:26965627

carboxylic ester hydrolase activity (molecular function, GO:0052689)
- ISF6_4831: enables, IDA PMID:26965627
- ISF6_0224 (Mono(2-hydroxyethyl) terephthalate hydrolase): enables, IDA PMID:26965627

xenobiotic catabolic process (biological process, GO:0042178)
- ISF6_4831: involved in, IDA PMID:26965627
- ISF6_0224: involved in, IDA PMID:26965627

cytoplasm (cellular component, GO:0005737)
- Ga0126466_110525 (Gasdermin bGSDM): located in, ISS
